microRNA set: GLP1R
Species: Homo sapiens
Database: miEAA, miRTarBase mature

microRNAs (26):
hsa-miR-297, hsa-miR-4433b-5p, hsa-miR-6780b-3p, hsa-miR-4646-3p, hsa-miR-511-3p, hsa-miR-567, hsa-miR-204-5p, hsa-miR-5006-3p, hsa-miR-4755-5p, hsa-miR-6734-3p, hsa-miR-1265, hsa-miR-211-5p, hsa-miR-3667-3p, hsa-miR-6791-5p, hsa-miR-4669, hsa-miR-3657, hsa-miR-4292, hsa-miR-6867-5p, hsa-miR-623, hsa-miR-4780, hsa-miR-574-5p, hsa-miR-6868-3p, hsa-miR-6165, hsa-miR-3171, hsa-miR-5088-3p,
hsa-miR-4308
